Organism: Mus musculus
Source: Mouse Genome Informatics, Mammalian Phenotype annotations of single-gene genotypes

Genes whose perturbation gives this phenotype (9):
- Csf1 (colony stimulating factor 1 (macrophage)): Csf1<tm1.2Sabw>/Csf1<tm1.2Sabw> PMID:21958845
- Ssu2 (ssu-2 homolog): Ssu2<tm1.1Xmx>/Ssu2<+> PMID:27680507; Ssu2<tm1.1Xmx>/Ssu2<tm1.1Xmx> PMID:27680507
- Ostm1 (osteopetrosis associated transmembrane protein 1): Ostm1<gl>/Ostm1<gl>
- Dmp1 (dentin matrix protein 1): Dmp1<tm1Mis>/Dmp1<tm1Mis> PMID:14966118
- Postn (periostin, osteoblast specific factor): Postn<tm1Sjc>/Postn<tm1Sjc> PMID:16314533
- Col1a1 (collagen, type I, alpha 1): Col1a1<M1Jrt>/Col1a1<+> PMID:24443344
- Alpl (alkaline phosphatase, liver/bone/kidney): Alpl<tm1Jlm>/Alpl<tm1Jlm> PMID:22991301
- Wnt10a (WNT family member 10A): Wnt10a<tm1.1(KOMP)Vlcg>/Wnt10a<tm1.1(KOMP)Vlcg> PMID:25629078
- Dspp (dentin sialophosphoprotein): Dspp<tm1Kul>/Dspp<tm1Kul> PMID:12721295

Phenotype: abnormal dentin mineralization
anomaly in the process by which calcium salts are deposited into dentin
Identifier: MP:0030451
Synonyms: abnormal dentin calcification; dentin mineralization defects
Parent terms: is a abnormal tooth mineralization; is a abnormal dentin development
